GO term: negative regulation of myotube cell migration
Species: Drosophila melanogaster
Database: Gene Ontology annotations
Description: Any process that stops, prevents, or reduces the frequency, rate or extent of myotube cell migration.
Identifier: GO:0110125
Parent terms: is a negative regulation of cell migration; is a regulation of myotube cell migration
Regulates: negatively regulates myotube cell migration
Aspect: biological process
Evidence codes: IGI genetic interaction; IMP mutant phenotype

Genes annotated directly (2):
- pbl (pebble): involved in, IGI with htl PMID:31932350
- Rac1 (Rac1): involved in, IMP PMID:31932350
